TCCSUP
Homo sapiens, Harmonizome dataset GDSC Cell Line Gene Expression Profiles

disease: transitional cell carcinoma (Cell Line Ontology, CLO_0009283)

Set type: cell line
Association: gene-cell line associations by differential expression of gene across cell lines
Measurement: gene expression by microarray

High expression (90):
DIRAS3 FASTKD3 ACTR1A RPP30 SPANXC TEK UGT1A10 FMO3 TNFSF4 RAD1 C1GALT1C1 FABP2 CD36 PCDH7 ZSCAN31 CDKAL1 GNAT3 E2F3 HSPB3 OSMR OXCT1 PHLPP2 PRDX6 SAR1A OASL
ACTG2 PRKG2 SPDL1 TNFSF18 PCDHB11 MATN3 PZP C2 NUP155 NEK7 POLR1F COLEC10 DPYSL3 KCND2 IFIT5 FAP ADAM12 AADAC DCN PLPP1 PRKAA1 FZD7 GIMAP4 CNN1 ABCA6
POP5 NCAPG2 LRRC17 POSTN ELOB EDIL3 MEST ERMP1 SLC12A8 SLC29A1 TAS2R13 DPT BEST2 ICE1 BRIX1 DDX4 NETO2 PLXDC1 TGM4 WDR70 CFAP74 HERC4 HNRNPA3P1 TENT4A MICU1
CENPI SPOCK1 MARCHF3 CRHBP PYY PDCD1LG2 EFR3B IL7R RAI14 AQP9 LUM TLR4 ZG16 PAIP1 STX2

Low expression (135):
- UBXN6 (UBX domain protein 6)
- TARBP2 (TARBP2 subunit of RISC loading complex)
- WDR43 (WD repeat domain 43)
- ACSL1 (acyl-CoA synthetase long chain family member 1)
- ZBTB10 (zinc finger and BTB domain containing 10)
- ZNF395 (zinc finger protein 395)
- DOK1 (docking protein 1)
- LMAN2L (lectin, mannose binding 2 like)
- HOMER1 (homer scaffold protein 1)
- TTLL4 (tubulin tyrosine ligase like 4)
- SMARCD2 (SWI/SNF related BAF chromatin remodeling complex subunit D2)
- LSM4 (LSM4 homolog, U6 small nuclear RNA and mRNA degradation associated)
- OAT (ornithine aminotransferase)
- FKBP4 (FKBP prolyl isomerase 4)
- ZNF34 (zinc finger protein 34)
- LETM1 (leucine zipper and EF-hand containing transmembrane protein 1)
- RIOK3 (RIO kinase 3)
- SEMA6D (semaphorin 6D)
- STX18 (syntaxin 18)
- ACVR2B (activin A receptor type 2B)
- MARCHF8 (membrane associated ring-CH-type finger 8)
- ADIPOR2 (adiponectin receptor 2)
- ZNHIT2 (zinc finger HIT-type containing 2)
- CELSR1 (cadherin EGF LAG seven-pass G-type receptor 1)
- MPPE1 (metallophosphoesterase 1)
- KCMF1 (potassium channel modulatory factor 1)
- SFTPC (surfactant protein C)
- CCS (copper chaperone for superoxide dismutase)
- CIAO1 (cytosolic iron-sulfur assembly component 1)
- BCAS4 (breast carcinoma amplified sequence 4)
- MTSS1 (MTSS I-BAR domain containing 1)
- COASY (Coenzyme A synthase)
- RAP1GAP (RAP1 GTPase activating protein)
- PTP4A3 (protein tyrosine phosphatase 4A3)
- FAM8A1 (family with sequence similarity 8 member A1)
- HSPD1 (heat shock protein family D (Hsp60) member 1)
- KRT8P12 (keratin 8 pseudogene 12)
- NFATC1 (nuclear factor of activated T cells 1)
- GTPBP6 (GTP binding protein 6)
- GADD45GIP1 (GADD45G interacting protein 1)
- GTF3C2 (general transcription factor IIIC subunit 2)
- GIGYF2 (GRB10 interacting GYF protein 2)
- ANKZF1 (ankyrin repeat and zinc finger peptidyl tRNA hydrolase 1)
- EIF2B5 (eukaryotic translation initiation factor 2B subunit epsilon)
- ACTR1B (actin related protein 1B)
- THUMPD2 (THUMP domain 2 tRNA and snRNA guanosine methyltransferase)
- RNF126 (ring finger protein 126)
- PRRG2 (proline rich and Gla domain 2)
- RNF114 (ring finger protein 114)
- SHANK2 (SH3 and multiple ankyrin repeat domains 2)
- SF3B5 (splicing factor 3b subunit 5)
- NELFA (negative elongation factor complex member A)
- DCUN1D1 (defective in cullin neddylation 1 domain containing 1)
- GGA3 (golgi associated, gamma adaptin ear containing, ARF binding protein 3)
- ID2 (inhibitor of DNA binding 2)
- DOP1A (DOP1 leucine zipper like protein A)
- PTGER2 (prostaglandin E receptor 2)
- PLGLA (plasminogen like A (pseudogene))
- GPC4 (glypican 4)
- PTPRG (protein tyrosine phosphatase receptor type G)
- SDAD1 (SDA1 domain containing 1)
- SLA (Src like adaptor)
- GFOD3P (Gfo/Idh/MocA-like oxidoreductase domain containing 3, pseudogene)
- ADAM22 (ADAM metallopeptidase domain 22)
- ABCA7 (ATP binding cassette subfamily A member 7)
- KDM3A (lysine demethylase 3A)
- CNKSR1 (connector enhancer of kinase suppressor of Ras 1)
- GPR21 (G protein-coupled receptor 21)
- RUFY3 (RUN and FYVE domain containing 3)
- SH3TC1 (SH3 domain and tetratricopeptide repeats 1)
- AARSD1 (alanyl-tRNA synthetase domain containing 1)
- ZNF324 (zinc finger protein 324)
- SLC16A4 (solute carrier family 16 member 4)
- MTIF2 (mitochondrial translational initiation factor 2)
- KDSR (3-ketodihydrosphingosine reductase)
- UNC45A (unc-45 myosin chaperone A)
- ALDH2 (aldehyde dehydrogenase 2 family member)
- HPS4 (HPS4 biogenesis of lysosomal organelles complex 3 subunit 2)
- GORASP2 (golgi reassembly stacking protein 2)
- SUPT5H (SPT5 homolog, DSIF elongation factor subunit)
- COLGALT2 (collagen beta(1-O)galactosyltransferase 2)
- GGTLC1 (gamma-glutamyltransferase light chain 1)
- COQ8A (coenzyme Q8A)
- DHX57 (DExH-box helicase 57)
- COX5B (cytochrome c oxidase subunit 5B)
- SLC37A1 (solute carrier family 37 member 1)
- SSR1 (signal sequence receptor subunit 1)
- ITPK1 (inositol-tetrakisphosphate 1-kinase)
- GRIK2 (glutamate ionotropic receptor kainate type subunit 2)
- METTL8 (methyltransferase 8, tRNA N3-cytidine)
- PIGF (phosphatidylinositol glycan anchor biosynthesis class F)
- PCGF1 (polycomb group ring finger 1)
- AGTR2 (angiotensin II receptor type 2)
- SORBS2 (sorbin and SH3 domain containing 2)
- DYM (dymeclin)
- BCKDHA (branched chain keto acid dehydrogenase E1 subunit alpha)
- GFUS (GDP-L-fucose synthase)
- SLC25A36 (solute carrier family 25 member 36)
- PIP (prolactin induced protein)
- APC2 (APC regulator of Wnt signaling pathway 2)
- RPL37A (ribosomal protein L37a)
- POLRMT (RNA polymerase mitochondrial)
- IQSEC1 (IQ motif and Sec7 domain ArfGEF 1)
- PIPOX (pipecolic acid and sarcosine oxidase)
- PPP1R9A (protein phosphatase 1 regulatory subunit 9A)
- AGTPBP1 (ATP/GTP binding carboxypeptidase 1)
- DEPTOR (DEP domain containing MTOR interacting protein)
- FCER1G (Fc epsilon receptor Ig)
- NOL6 (nucleolar protein 6)
- SLC27A5 (solute carrier family 27 member 5)
- FBXL4 (F-box and leucine rich repeat protein 4)
- EIF4A2 (eukaryotic translation initiation factor 4A2)
- DCAKD (dephospho-CoA kinase domain containing)
- NEK3 (NIMA related kinase 3)
- PAPOLG (poly(A) polymerase gamma)
- ADARB2 (adenosine deaminase RNA specific B2 (inactive))
- PTPRD (protein tyrosine phosphatase receptor type D)
- MATK (megakaryocyte-associated tyrosine kinase)
- ATP5F1D (ATP synthase F1 subunit delta)
- ATG4B (autophagy related 4B cysteine peptidase)
- TRAPPC6A (trafficking protein particle complex subunit 6A)
- DDX6 (DEAD-box helicase 6)
- TRIT1 (tRNA isopentenyltransferase 1)
- BTBD2 (BTB domain containing 2)
- PDLIM4 (PDZ and LIM domain 4)
- QTGAL (queuosine-tRNA galactosyltransferase)
- RNMT (RNA guanine-7 methyltransferase)
- LIAS (lipoic acid synthetase)
- RAB3GAP1 (RAB3 GTPase activating protein catalytic subunit 1)
- EPB41L4B (erythrocyte membrane protein band 4.1 like 4B)
- CYP7B1 (cytochrome P450 family 7 subfamily B member 1)
- NLGN3 (neuroligin 3)
- STAP2 (signal transducing adaptor family member 2)
- CDRT4 (CMT1A duplicated region transcript 4)
- TMED3 (transmembrane p24 trafficking protein 3)
